# protein localization (GO:0008104)

Organism: Homo sapiens
Source: miEAA, GO Annotations indirect mature

microRNAs (966):
hsa-let-7a-5p, hsa-let-7b-5p, hsa-let-7c-3p, hsa-let-7c-5p, hsa-let-7d-5p, hsa-let-7e-5p, hsa-let-7g-5p, hsa-miR-1-3p, hsa-miR-100-3p, hsa-miR-101-3p, hsa-miR-103a-3p, hsa-miR-106a-3p, hsa-miR-106a-5p, hsa-miR-106b-5p, hsa-miR-107, hsa-miR-10a-3p, hsa-miR-10a-5p, hsa-miR-10b-5p, hsa-miR-1180-3p, hsa-miR-1183, hsa-miR-1207-5p, hsa-miR-122-5p, hsa-miR-1225-3p, hsa-miR-1226-3p, hsa-miR-1226-5p,
hsa-miR-1228-3p, hsa-miR-1229-3p, hsa-miR-1233-5p, hsa-miR-1236-3p, hsa-miR-1236-5p, hsa-miR-1238-3p, hsa-miR-124-3p, hsa-miR-1244, hsa-miR-1246, hsa-miR-1247-3p, hsa-miR-1249-5p, hsa-miR-1250-3p, hsa-miR-1252-3p, hsa-miR-1252-5p, hsa-miR-1253, hsa-miR-125a-5p, hsa-miR-125b-1-3p, hsa-miR-125b-5p, hsa-miR-1260b, hsa-miR-1261, hsa-miR-1262, hsa-miR-1264, hsa-miR-1265, hsa-miR-1267, hsa-miR-127-3p,
hsa-miR-1270, hsa-miR-1273h-5p, hsa-miR-1277-5p, hsa-miR-1278, hsa-miR-128-3p, hsa-miR-1283, hsa-miR-1285-3p, hsa-miR-1286, hsa-miR-1287-5p, hsa-miR-1289, hsa-miR-129-5p, hsa-miR-1293, hsa-miR-1296-3p, hsa-miR-1298-5p, hsa-miR-1301-5p, hsa-miR-1303, hsa-miR-1304-3p, hsa-miR-1305, hsa-miR-130a-3p, hsa-miR-130b-3p, hsa-miR-1321, hsa-miR-1324, hsa-miR-134-3p, hsa-miR-134-5p, hsa-miR-1343-3p,
hsa-miR-1343-5p, hsa-miR-136-5p, hsa-miR-137-3p, hsa-miR-138-2-3p, hsa-miR-138-5p, hsa-miR-140-3p, hsa-miR-141-5p, hsa-miR-142-3p, hsa-miR-142-5p, hsa-miR-143-5p, hsa-miR-144-3p, hsa-miR-145-5p, hsa-miR-1468-3p, hsa-miR-146a-5p, hsa-miR-146b-5p, hsa-miR-147a, hsa-miR-148b-3p, hsa-miR-149-3p, hsa-miR-149-5p, hsa-miR-150-3p, hsa-miR-150-5p, hsa-miR-151a-5p, hsa-miR-153-5p, hsa-miR-154-3p, hsa-miR-154-5p,
hsa-miR-155-3p, hsa-miR-155-5p, hsa-miR-15a-5p, hsa-miR-15b-5p, hsa-miR-16-1-3p, hsa-miR-16-5p, hsa-miR-17-5p, hsa-miR-181a-5p, hsa-miR-181b-5p, hsa-miR-181c-5p, hsa-miR-181d-5p, hsa-miR-182-5p, hsa-miR-1827, hsa-miR-183-3p, hsa-miR-183-5p, hsa-miR-184, hsa-miR-185-5p, hsa-miR-186-3p, hsa-miR-186-5p, hsa-miR-187-5p, hsa-miR-18a-3p, hsa-miR-18a-5p, hsa-miR-18b-5p, hsa-miR-1909-3p, hsa-miR-190a-3p,
hsa-miR-1910-5p, hsa-miR-1911-3p, hsa-miR-1913, hsa-miR-192-3p, hsa-miR-192-5p, hsa-miR-193a-3p, hsa-miR-193b-3p, hsa-miR-193b-5p, hsa-miR-194-3p, hsa-miR-194-5p, hsa-miR-195-5p, hsa-miR-196a-5p, hsa-miR-196b-5p, hsa-miR-197-3p, hsa-miR-1972, hsa-miR-199a-5p, hsa-miR-19a-3p, hsa-miR-19a-5p, hsa-miR-19b-1-5p, hsa-miR-19b-2-5p, hsa-miR-19b-3p, hsa-miR-200a-3p, hsa-miR-203a-3p, hsa-miR-203a-5p, hsa-miR-205-3p,
hsa-miR-205-5p, hsa-miR-2052, hsa-miR-206, hsa-miR-208a-3p, hsa-miR-208a-5p, hsa-miR-208b-3p, hsa-miR-208b-5p, hsa-miR-20a-5p, hsa-miR-20b-5p, hsa-miR-21-5p, hsa-miR-210-3p, hsa-miR-210-5p, hsa-miR-2110, hsa-miR-2113, hsa-miR-2115-3p, hsa-miR-2115-5p, hsa-miR-2116-3p, hsa-miR-214-3p, hsa-miR-214-5p, hsa-miR-215-3p, hsa-miR-215-5p, hsa-miR-216a-5p, hsa-miR-218-1-3p, hsa-miR-218-5p, hsa-miR-221-3p,
hsa-miR-221-5p, hsa-miR-222-3p, hsa-miR-222-5p, hsa-miR-223-3p, hsa-miR-223-5p, hsa-miR-2276-3p, hsa-miR-2278, hsa-miR-23a-3p, hsa-miR-23a-5p, hsa-miR-23b-3p, hsa-miR-24-3p, hsa-miR-25-3p, hsa-miR-25-5p, hsa-miR-26a-1-3p, hsa-miR-26a-5p, hsa-miR-26b-5p, hsa-miR-27a-3p, hsa-miR-28-3p, hsa-miR-28-5p, hsa-miR-2861, hsa-miR-296-3p, hsa-miR-297, hsa-miR-298, hsa-miR-29a-3p, hsa-miR-300,
hsa-miR-301a-3p, hsa-miR-301b-3p, hsa-miR-302a-3p, hsa-miR-302b-3p, hsa-miR-302c-3p, hsa-miR-302c-5p, hsa-miR-302d-3p, hsa-miR-302e, hsa-miR-3065-5p, hsa-miR-3074-5p, hsa-miR-30a-3p, hsa-miR-30a-5p, hsa-miR-30b-3p, hsa-miR-30b-5p, hsa-miR-30c-1-3p, hsa-miR-30c-2-3p, hsa-miR-30c-5p, hsa-miR-30d-3p, hsa-miR-30d-5p, hsa-miR-30e-3p, hsa-miR-30e-5p, hsa-miR-31-5p, hsa-miR-3116, hsa-miR-3118, hsa-miR-3121-3p,
hsa-miR-3127-3p, hsa-miR-3129-3p, hsa-miR-3133, hsa-miR-3135b, hsa-miR-3139, hsa-miR-3140-3p, hsa-miR-3143, hsa-miR-3145-3p, hsa-miR-3148, hsa-miR-3150a-3p, hsa-miR-3150b-3p, hsa-miR-3151-3p, hsa-miR-3152-3p, hsa-miR-3153, hsa-miR-3155a, hsa-miR-3155b, hsa-miR-3156-5p, hsa-miR-3159, hsa-miR-3160-3p, hsa-miR-3163, hsa-miR-3164, hsa-miR-3165, hsa-miR-3173-3p, hsa-miR-3175, hsa-miR-3177-5p,
hsa-miR-3180-5p, hsa-miR-3183, hsa-miR-3185, hsa-miR-3190-3p, hsa-miR-3190-5p, hsa-miR-3191-5p, hsa-miR-3194-3p, hsa-miR-3198, hsa-miR-32-5p, hsa-miR-3200-5p, hsa-miR-3201, hsa-miR-3202, hsa-miR-320a-3p, hsa-miR-320b, hsa-miR-320c, hsa-miR-320d, hsa-miR-320e, hsa-miR-324-3p, hsa-miR-324-5p, hsa-miR-329-3p, hsa-miR-330-3p, hsa-miR-331-3p, hsa-miR-331-5p, hsa-miR-335-3p, hsa-miR-335-5p,
hsa-miR-338-5p, hsa-miR-339-5p, hsa-miR-33a-3p, hsa-miR-33a-5p, hsa-miR-340-5p, hsa-miR-342-3p, hsa-miR-345-3p, hsa-miR-345-5p, hsa-miR-34a-3p, hsa-miR-34a-5p, hsa-miR-34b-5p, hsa-miR-34c-3p, hsa-miR-34c-5p, hsa-miR-3529-3p, hsa-miR-3609, hsa-miR-3613-3p, hsa-miR-3616-3p, hsa-miR-3617-5p, hsa-miR-3618, hsa-miR-362-3p, hsa-miR-3620-3p, hsa-miR-3622a-3p, hsa-miR-3622b-3p, hsa-miR-363-3p, hsa-miR-363-5p,
hsa-miR-3650, hsa-miR-3652, hsa-miR-3658, hsa-miR-3659, hsa-miR-3663-5p, hsa-miR-3664-5p, hsa-miR-3666, hsa-miR-3667-3p, hsa-miR-367-3p, hsa-miR-367-5p, hsa-miR-3671, hsa-miR-3672, hsa-miR-3675-3p, hsa-miR-3680-3p, hsa-miR-3686, hsa-miR-3688-5p, hsa-miR-3689a-3p, hsa-miR-3689b-3p, hsa-miR-3689c, hsa-miR-369-3p, hsa-miR-3691-3p, hsa-miR-370-3p, hsa-miR-371a-5p, hsa-miR-371b-5p, hsa-miR-372-3p,
hsa-miR-372-5p, hsa-miR-373-3p, hsa-miR-373-5p, hsa-miR-374a-3p, hsa-miR-374a-5p, hsa-miR-374b-5p, hsa-miR-375-3p, hsa-miR-376a-5p, hsa-miR-377-3p, hsa-miR-377-5p, hsa-miR-378a-5p, hsa-miR-378j, hsa-miR-381-3p, hsa-miR-382-3p, hsa-miR-383-5p, hsa-miR-3907, hsa-miR-3919, hsa-miR-3924, hsa-miR-3925-3p, hsa-miR-3925-5p, hsa-miR-3926, hsa-miR-3927-3p, hsa-miR-3929, hsa-miR-3936, hsa-miR-3937,
hsa-miR-3941, hsa-miR-3973, hsa-miR-3977, hsa-miR-3978, hsa-miR-409-5p, hsa-miR-410-3p, hsa-miR-411-5p, hsa-miR-421, hsa-miR-423-5p, hsa-miR-424-5p, hsa-miR-4251, hsa-miR-4255, hsa-miR-4259, hsa-miR-4266, hsa-miR-4267, hsa-miR-4270, hsa-miR-4271, hsa-miR-4276, hsa-miR-4277, hsa-miR-4286, hsa-miR-4287, hsa-miR-4293, hsa-miR-4294, hsa-miR-4295, hsa-miR-4300,
hsa-miR-4306, hsa-miR-4307, hsa-miR-4309, hsa-miR-4311, hsa-miR-4316, hsa-miR-4318, hsa-miR-4319, hsa-miR-432-5p, hsa-miR-4324, hsa-miR-4326, hsa-miR-4327, hsa-miR-4329, hsa-miR-433-3p, hsa-miR-4421, hsa-miR-4423-5p, hsa-miR-4427, hsa-miR-4428, hsa-miR-4429, hsa-miR-4430, hsa-miR-4433a-3p, hsa-miR-4434, hsa-miR-4438, hsa-miR-4441, hsa-miR-4446-5p, hsa-miR-4450,
hsa-miR-4452, hsa-miR-4455, hsa-miR-4463, hsa-miR-4468, hsa-miR-4469, hsa-miR-4478, hsa-miR-448, hsa-miR-4483, hsa-miR-4484, hsa-miR-4493, hsa-miR-4495, hsa-miR-4496, hsa-miR-449a, hsa-miR-449b-5p, hsa-miR-4503, hsa-miR-4504, hsa-miR-450b-5p, hsa-miR-4510, hsa-miR-4514, hsa-miR-4516, hsa-miR-4517, hsa-miR-4521, hsa-miR-4524a-3p, hsa-miR-4528, hsa-miR-4531,
hsa-miR-4533, hsa-miR-4534, hsa-miR-454-3p, hsa-miR-455-3p, hsa-miR-455-5p, hsa-miR-4633-5p, hsa-miR-4635, hsa-miR-4639-3p, hsa-miR-4640-5p, hsa-miR-4642, hsa-miR-4644, hsa-miR-4645-5p, hsa-miR-4649-3p, hsa-miR-4649-5p, hsa-miR-4650-5p, hsa-miR-4651, hsa-miR-4658, hsa-miR-4659a-3p, hsa-miR-4659a-5p, hsa-miR-4659b-3p, hsa-miR-4659b-5p, hsa-miR-466, hsa-miR-4663, hsa-miR-4666b, hsa-miR-4668-5p,
hsa-miR-4671-3p, hsa-miR-4672, hsa-miR-4673, hsa-miR-4678, hsa-miR-4680-3p, hsa-miR-4682, hsa-miR-4684-5p, hsa-miR-4685-3p, hsa-miR-4691-5p, hsa-miR-4692, hsa-miR-4693-5p, hsa-miR-4696, hsa-miR-4697-3p, hsa-miR-4698, hsa-miR-4699-5p, hsa-miR-4701-3p, hsa-miR-4701-5p, hsa-miR-4703-3p, hsa-miR-4708-3p, hsa-miR-4709-3p, hsa-miR-4709-5p, hsa-miR-4710, hsa-miR-4711-3p, hsa-miR-4712-3p, hsa-miR-4712-5p,
hsa-miR-4713-5p, hsa-miR-4715-5p, hsa-miR-4716-5p, hsa-miR-4719, hsa-miR-4720-3p, hsa-miR-4721, hsa-miR-4722-5p, hsa-miR-4723-3p, hsa-miR-4725-3p, hsa-miR-4726-5p, hsa-miR-4728-5p, hsa-miR-4731-5p, hsa-miR-4732-3p, hsa-miR-4735-3p, hsa-miR-4735-5p, hsa-miR-4736, hsa-miR-4738-3p, hsa-miR-4738-5p, hsa-miR-4739, hsa-miR-4742-3p, hsa-miR-4749-3p, hsa-miR-4752, hsa-miR-4756-5p, hsa-miR-4760-3p, hsa-miR-4761-5p,
hsa-miR-4762-3p, hsa-miR-4762-5p, hsa-miR-4763-3p, hsa-miR-4765, hsa-miR-4768-3p, hsa-miR-4768-5p, hsa-miR-4769-3p, hsa-miR-4772-3p, hsa-miR-4772-5p, hsa-miR-4773, hsa-miR-4775, hsa-miR-4776-3p, hsa-miR-4778-3p, hsa-miR-4778-5p, hsa-miR-4781-3p, hsa-miR-4784, hsa-miR-4789-3p, hsa-miR-4789-5p, hsa-miR-4791, hsa-miR-4795-5p, hsa-miR-4796-3p, hsa-miR-4802-3p, hsa-miR-4804-3p, hsa-miR-483-3p, hsa-miR-483-5p,
hsa-miR-484, hsa-miR-485-3p, hsa-miR-485-5p, hsa-miR-487b-3p, hsa-miR-489-3p, hsa-miR-491-5p, hsa-miR-494-3p, hsa-miR-497-5p, hsa-miR-499a-3p, hsa-miR-499a-5p, hsa-miR-499b-3p, hsa-miR-5001-3p, hsa-miR-5003-5p, hsa-miR-5004-3p, hsa-miR-5008-3p, hsa-miR-5010-3p, hsa-miR-5011-5p, hsa-miR-504-3p, hsa-miR-504-5p, hsa-miR-505-5p, hsa-miR-507, hsa-miR-5087, hsa-miR-5088-3p, hsa-miR-5089-3p, hsa-miR-5089-5p,
hsa-miR-5093, hsa-miR-510-3p, hsa-miR-511-3p, hsa-miR-512-3p, hsa-miR-513b-3p, hsa-miR-513c-5p, hsa-miR-514a-3p, hsa-miR-514b-3p, hsa-miR-514b-5p, hsa-miR-515-5p, hsa-miR-516a-3p, hsa-miR-516b-3p, hsa-miR-5186, hsa-miR-5187-3p, hsa-miR-518a-5p, hsa-miR-518c-3p, hsa-miR-5193, hsa-miR-5195-3p, hsa-miR-5196-3p, hsa-miR-5197-3p, hsa-miR-5197-5p, hsa-miR-519a-3p, hsa-miR-519b-3p, hsa-miR-519c-3p, hsa-miR-519d-3p,
hsa-miR-519d-5p, hsa-miR-519e-5p, hsa-miR-520a-3p, hsa-miR-520b-3p, hsa-miR-520c-3p, hsa-miR-520d-3p, hsa-miR-520d-5p, hsa-miR-520e-3p, hsa-miR-520f-3p, hsa-miR-520g-3p, hsa-miR-520h, hsa-miR-524-5p, hsa-miR-526b-3p, hsa-miR-526b-5p, hsa-miR-527, hsa-miR-539-5p, hsa-miR-544b, hsa-miR-545-5p, hsa-miR-548a-5p, hsa-miR-548aa, hsa-miR-548ab, hsa-miR-548ac, hsa-miR-548ad-5p, hsa-miR-548ae-3p, hsa-miR-548ae-5p,
hsa-miR-548ag, hsa-miR-548ah-3p, hsa-miR-548ah-5p, hsa-miR-548ai, hsa-miR-548aj-3p, hsa-miR-548aj-5p, hsa-miR-548ak, hsa-miR-548am-3p, hsa-miR-548am-5p, hsa-miR-548ap-3p, hsa-miR-548ap-5p, hsa-miR-548aq-3p, hsa-miR-548aq-5p, hsa-miR-548ar-5p, hsa-miR-548as-3p, hsa-miR-548as-5p, hsa-miR-548at-3p, hsa-miR-548au-3p, hsa-miR-548au-5p, hsa-miR-548av-5p, hsa-miR-548aw, hsa-miR-548ay-3p, hsa-miR-548ay-5p, hsa-miR-548az-5p, hsa-miR-548b-3p,
hsa-miR-548b-5p, hsa-miR-548ba, hsa-miR-548bb-3p, hsa-miR-548bb-5p, hsa-miR-548c-3p, hsa-miR-548c-5p, hsa-miR-548d-3p, hsa-miR-548d-5p, hsa-miR-548e-5p, hsa-miR-548f-5p, hsa-miR-548g-5p, hsa-miR-548h-3p, hsa-miR-548h-5p, hsa-miR-548i, hsa-miR-548j-3p, hsa-miR-548j-5p, hsa-miR-548k, hsa-miR-548l, hsa-miR-548n, hsa-miR-548o-5p, hsa-miR-548q, hsa-miR-548s, hsa-miR-548t-3p, hsa-miR-548t-5p, hsa-miR-548v,
hsa-miR-548w, hsa-miR-548x-3p, hsa-miR-548x-5p, hsa-miR-548y, hsa-miR-548z, hsa-miR-552-3p, hsa-miR-556-5p, hsa-miR-557, hsa-miR-5571-5p, hsa-miR-5580-3p, hsa-miR-5583-5p, hsa-miR-5585-3p, hsa-miR-5586-3p, hsa-miR-5587-3p, hsa-miR-5587-5p, hsa-miR-5589-3p, hsa-miR-5589-5p, hsa-miR-559, hsa-miR-5590-3p, hsa-miR-5590-5p, hsa-miR-5591-5p, hsa-miR-561-3p, hsa-miR-562, hsa-miR-567, hsa-miR-5690,
hsa-miR-5692a, hsa-miR-5692b, hsa-miR-5692c, hsa-miR-5693, hsa-miR-5695, hsa-miR-5698, hsa-miR-5699-3p, hsa-miR-570-5p, hsa-miR-5702, hsa-miR-5703, hsa-miR-574-5p, hsa-miR-578, hsa-miR-580-5p, hsa-miR-582-3p, hsa-miR-582-5p, hsa-miR-584-3p, hsa-miR-586, hsa-miR-588, hsa-miR-589-5p, hsa-miR-590-3p, hsa-miR-591, hsa-miR-593-3p, hsa-miR-595, hsa-miR-598-3p, hsa-miR-603,
hsa-miR-604, hsa-miR-605-3p, hsa-miR-605-5p, hsa-miR-607, hsa-miR-6077, hsa-miR-608, hsa-miR-6081, hsa-miR-6083, hsa-miR-6090, hsa-miR-612, hsa-miR-6126, hsa-miR-6127, hsa-miR-6129, hsa-miR-6130, hsa-miR-6131, hsa-miR-6132, hsa-miR-6133, hsa-miR-615-3p, hsa-miR-616-5p, hsa-miR-6165, hsa-miR-619-5p, hsa-miR-620, hsa-miR-622, hsa-miR-624-3p, hsa-miR-625-3p,
hsa-miR-625-5p, hsa-miR-627-3p, hsa-miR-629-5p, hsa-miR-633, hsa-miR-636, hsa-miR-638, hsa-miR-640, hsa-miR-641, hsa-miR-646, hsa-miR-647, hsa-miR-648, hsa-miR-6499-3p, hsa-miR-6501-3p, hsa-miR-6501-5p, hsa-miR-6502-5p, hsa-miR-6504-3p, hsa-miR-6505-5p, hsa-miR-6506-5p, hsa-miR-6509-5p, hsa-miR-651-5p, hsa-miR-6511b-5p, hsa-miR-6512-3p, hsa-miR-6514-5p, hsa-miR-6515-3p, hsa-miR-656-3p,
hsa-miR-660-3p, hsa-miR-661, hsa-miR-663a, hsa-miR-664a-3p, hsa-miR-665, hsa-miR-668-3p, hsa-miR-670-3p, hsa-miR-670-5p, hsa-miR-6720-5p, hsa-miR-6722-3p, hsa-miR-6726-5p, hsa-miR-6729-5p, hsa-miR-6731-5p, hsa-miR-6732-3p, hsa-miR-6733-5p, hsa-miR-6734-3p, hsa-miR-6736-5p, hsa-miR-6737-3p, hsa-miR-6739-5p, hsa-miR-6741-5p, hsa-miR-6742-3p, hsa-miR-6743-3p, hsa-miR-6745, hsa-miR-6746-5p, hsa-miR-6747-3p,
hsa-miR-6748-3p, hsa-miR-6749-3p, hsa-miR-6751-5p, hsa-miR-6752-3p, hsa-miR-6752-5p, hsa-miR-6753-5p, hsa-miR-6754-5p, hsa-miR-6755-3p, hsa-miR-6756-3p, hsa-miR-6756-5p, hsa-miR-6758-3p, hsa-miR-676-5p, hsa-miR-6760-5p, hsa-miR-6761-5p, hsa-miR-6762-3p, hsa-miR-6763-5p, hsa-miR-6766-5p, hsa-miR-6768-5p, hsa-miR-6769a-5p, hsa-miR-6769b-3p, hsa-miR-6769b-5p, hsa-miR-6771-5p, hsa-miR-6773-3p, hsa-miR-6776-5p, hsa-miR-6778-3p,
hsa-miR-6778-5p, hsa-miR-6779-5p, hsa-miR-6780a-3p, hsa-miR-6780a-5p, hsa-miR-6780b-5p, hsa-miR-6783-3p, hsa-miR-6785-5p, hsa-miR-6788-5p, hsa-miR-6789-3p, hsa-miR-6790-5p, hsa-miR-6791-3p, hsa-miR-6792-3p, hsa-miR-6792-5p, hsa-miR-6794-3p, hsa-miR-6795-5p, hsa-miR-6796-3p, hsa-miR-6797-5p, hsa-miR-6799-5p, hsa-miR-6800-3p, hsa-miR-6801-5p, hsa-miR-6802-3p, hsa-miR-6803-5p, hsa-miR-6804-5p, hsa-miR-6806-5p, hsa-miR-6808-3p,
hsa-miR-6808-5p, hsa-miR-6809-3p, hsa-miR-6809-5p, hsa-miR-6811-5p, hsa-miR-6814-5p, hsa-miR-6817-3p, hsa-miR-6817-5p, hsa-miR-6818-3p, hsa-miR-6818-5p, hsa-miR-6820-3p, hsa-miR-6825-5p, hsa-miR-6827-5p, hsa-miR-6829-3p, hsa-miR-6829-5p, hsa-miR-6831-3p, hsa-miR-6831-5p, hsa-miR-6832-5p, hsa-miR-6833-3p, hsa-miR-6833-5p, hsa-miR-6835-5p, hsa-miR-6836-3p, hsa-miR-6836-5p, hsa-miR-6838-5p, hsa-miR-6839-3p, hsa-miR-6839-5p,
hsa-miR-6840-3p, hsa-miR-6842-3p, hsa-miR-6842-5p, hsa-miR-6843-3p, hsa-miR-6844, hsa-miR-6848-3p, hsa-miR-6849-3p, hsa-miR-6852-5p, hsa-miR-6864-3p, hsa-miR-6864-5p, hsa-miR-6865-3p, hsa-miR-6867-3p, hsa-miR-6867-5p, hsa-miR-6868-5p, hsa-miR-6870-3p, hsa-miR-6871-5p, hsa-miR-6873-3p, hsa-miR-6873-5p, hsa-miR-6874-5p, hsa-miR-6875-3p, hsa-miR-6880-5p, hsa-miR-6881-3p, hsa-miR-6882-5p, hsa-miR-6883-5p, hsa-miR-6884-5p,
hsa-miR-6887-5p, hsa-miR-6888-5p, hsa-miR-6891-5p, hsa-miR-6893-3p, hsa-miR-6893-5p, hsa-miR-6895-3p, hsa-miR-6895-5p, hsa-miR-7-5p, hsa-miR-708-5p, hsa-miR-7106-5p, hsa-miR-7110-3p, hsa-miR-7110-5p, hsa-miR-7111-3p, hsa-miR-7113-3p, hsa-miR-7114-5p, hsa-miR-7150, hsa-miR-7151-3p, hsa-miR-7152-5p, hsa-miR-7153-5p, hsa-miR-7154-5p, hsa-miR-7157-3p, hsa-miR-7158-5p, hsa-miR-7160-5p, hsa-miR-7161-3p, hsa-miR-7162-3p,
hsa-miR-7162-5p, hsa-miR-744-3p, hsa-miR-744-5p, hsa-miR-759, hsa-miR-760, hsa-miR-766-3p, hsa-miR-766-5p, hsa-miR-769-3p, hsa-miR-769-5p, hsa-miR-770-5p, hsa-miR-7844-5p, hsa-miR-7849-3p, hsa-miR-7850-5p, hsa-miR-7973, hsa-miR-7977, hsa-miR-8053, hsa-miR-8054, hsa-miR-8063, hsa-miR-8066, hsa-miR-8068, hsa-miR-8069, hsa-miR-8070, hsa-miR-8071, hsa-miR-8073, hsa-miR-8075,
hsa-miR-8077, hsa-miR-8080, hsa-miR-8082, hsa-miR-8084, hsa-miR-8085, hsa-miR-8087, hsa-miR-8485, hsa-miR-873-3p, hsa-miR-873-5p, hsa-miR-877-3p, hsa-miR-877-5p, hsa-miR-887-5p, hsa-miR-889-3p, hsa-miR-890, hsa-miR-891a-3p, hsa-miR-892a, hsa-miR-9-3p, hsa-miR-9-5p, hsa-miR-920, hsa-miR-922, hsa-miR-92a-1-5p, hsa-miR-92a-2-5p, hsa-miR-92a-3p, hsa-miR-92b-3p, hsa-miR-93-3p,
hsa-miR-93-5p, hsa-miR-935, hsa-miR-936, hsa-miR-937-5p, hsa-miR-939-3p, hsa-miR-939-5p, hsa-miR-940, hsa-miR-942-3p, hsa-miR-944, hsa-miR-95-5p, hsa-miR-9500, hsa-miR-96-5p, hsa-miR-98-5p, hsa-miR-99a-3p, hsa-miR-99a-5p, hsa-miR-99b-3p
